Signal recognition particle receptor (SRPR)
Drosophila melanogaster, FlyBase gene groups

Identifier: FBgg0001282
Parent terms: subgroup of Endoplasmic reticulum secretory and transmembrane protein insertion system (ER-SECIN)

Members (2):
- SrpRalpha (Signal recognition particle receptor alpha)
- SrpRbeta (Signal recognition particle receptor beta)
